GO term: HAUS complex
Species: Xenopus laevis
Database: Gene Ontology annotations
Description: A protein complex that localizes to interphase centrosomes and to mitotic spindle tubules and regulates mitotic spindle assembly and centrosome integrity; in human, the complex consists of eight subunits, some of which are homologous to subunits of the Drosophila Augmin complex.
Identifier: GO:0070652
Synonyms: HAUS augmin complex
Parent terms: is a microtubule associated complex
Aspect: cellular component
Evidence codes: IEA electronic annotation; ISS sequence or structural similarity

Genes annotated directly (2):
- haus3l.L (HAUS augmin like complex subunit 3 like L homeolog): part of, IEA; ISS
- haus8.L (HAUS augmin like complex subunit 8 L homeolog): part of, ISS

Genes annotated directly: part of, IEA (5):
haus2.L, haus5.L, haus6.S, haus6.L, haus4.L
